Organism: Gallus gallus
Source: miRDB v6.0
Method: targets predicted by MirTarget, scored from 50 to 100; a score above 80 is most likely real

Predicted targets, score 80 to 90 (65):
- ACKR3 (atypical chemokine receptor 3)
- ACTR5 (ARP5 actin-related protein 5 homolog)
- B9D1 (B9 domain containing 1)
- CALML3 (calmodulin like 3)
- CDAN1 (codanin 1)
- CEP78 (centrosomal protein 78)
- CPEB2 (cytoplasmic polyadenylation element binding protein 2)
- DCP1B (decapping mRNA 1B)
- DCTN5 (dynactin subunit 5)
- DCUN1D3 (defective in cullin neddylation 1 domain containing 3)
- EDEM3 (ER degradation enhancing alpha-mannosidase like protein 3)
- EPB41 (erythrocyte membrane protein band 4.1)
- FAM151BL (family with sequence similarity 151 member B)
- FAM78B (family with sequence similarity 78 member B)
- FBXO41 (F-box protein 41)
- FIGNL2 (fidgetin like 2)
- FNDC3B (fibronectin type III domain containing 3B)
- GAB2 (GRB2 associated binding protein 2)
- GAN (gigaxonin)
- GLB1L (galactosidase beta 1 like)
- GRHL2 (grainyhead like transcription factor 2)
- KCNK13 (potassium two pore domain channel subfamily K member 13)
- KCNK15 (potassium two pore domain channel subfamily K member 15)
- KCNV1 (potassium voltage-gated channel modifier subfamily V member 1)
- KDM4A (lysine demethylase 4A)
- LETM1 (leucine zipper and EF-hand containing transmembrane protein 1)
- LOC425623 (uncharacterized LOC425623)
- LRCH2 (leucine rich repeats and calponin homology domain containing 2)
- LRP12 (LDL receptor related protein 12)
- LRRK2 (leucine rich repeat kinase 2)
- MAPKAPK2 (MAPK activated protein kinase 2)
- MCC (mutated in colorectal cancers)
- MDGA1 (MAM domain containing glycosylphosphatidylinositol anchor 1)
- MLEC (malectin)
- MTMR4 (myotubularin related protein 4)
- MYO1B (myosin IB)
- NEURL1 (neuralized E3 ubiquitin protein ligase 1)
- NHLRC1 (NHL repeat containing E3 ubiquitin protein ligase 1)
- NRXN1 (neurexin 1)
- PLAGL2 (PLAG1 like zinc finger 2)
- POLR3H (RNA polymerase III subunit H)
- PRKAA1 (protein kinase AMP-activated catalytic subunit alpha 1)
- RALY (RALY heterogeneous nuclear ribonucleoprotein)
- RGS9 (regulator of G-protein signaling 9)
- RPL7L1 (ribosomal protein L7 like 1)
- RPUSD4 (RNA pseudouridylate synthase domain containing 4)
- SATB1 (SATB homeobox 1)
- SPICE1 (spindle and centriole associated protein 1)
- STN1 (STN1, CST complex subunit)
- THBS1 (thrombospondin 1)
- TLL2 (tolloid-like 2)
- TMEM250 (transmembrane protein 250)
- TMEM86A (transmembrane protein 86A)
- TRIM37 (tripartite motif containing 37)
- TRPM3 (transient receptor potential cation channel subfamily M member 3)
- UBE2D1 (ubiquitin conjugating enzyme E2 D1)
- UBE2D3 (ubiquitin conjugating enzyme E2 D3)
- UST (uronyl 2-sulfotransferase)
- WDR1 (WD repeat domain 1)
- WDR44 (WD repeat domain 44)
- YWHAZ (tyrosine 3-monooxygenase/tryptophan 5-monooxygenase activation protein zeta)
- ZDHHC17 (zinc finger DHHC-type containing 17)
- ZDHHC20 (zinc finger DHHC-type containing 20)
- ZNF410 (zinc finger protein 410)
- ZNF516 (zinc finger protein 516)

Predicted targets, score 90 to 100 (19):
ACVR2A, BORCS7, C5orf15, CPEB3, CYR61, DCLK1, IRF5, KIAA0232, KREMEN1, LIPA, MMGT1, MSRA, NTRK2, PLRG1, PRTG, RPS6KA3, RUBCN, SBDS, VPS26A

Transcript models since retired from RefSeq, score 80 or more (33):
XM_015278179 XM_015288398 XM_015286434 XM_015278020 XM_015278175 XM_015285181 XM_015298822 XM_015289478 XM_015300265 XM_015281879 XM_015285058 XM_015298862 XM_015289479 XM_015298864 XM_015285182 XM_015294823 XM_004942573 XM_015278017 XM_004935891 XM_015285813 XM_015291661 XM_004949276 XM_015278177 XM_004938809 XM_015278178
XM_015296458 XM_015278174 XM_015285180 XM_015288721 XM_015285331 XM_015278173 XM_015278176 XM_015288839

microRNA: gga-miR-1712-5p
